Organism: Homo sapiens
Source: ChEA3 tissue library, heart
Content: genes co-expressed with the factor in samples of this tissue

Co-expressed genes (300):
ARID5B, NDRG1, ETS2, RNF122, MAFF, APOLD1, SBNO2, CSRNP1, PLSCR1, THBD, GPR4, ITPRIP, ELF1, KLF7, PITPNM2, ADCY3, ADAMTS4, BCL3, GADD45B, ZBTB21, MTHFR, MCL1, PTGIR, NR4A3, BIN3,
STOM, DCUN1D3, DNAH17, LMBR1L, ADAMTS9, HELZ2, PITPNC1, RHOB, EDNRB, CASP4, FES, BCL6, CDC42EP4, KLF4, GRHL1, PTGER4, DOCK6, SOCS3, JMJD6, CEACAM1, MAP3K14, ARHGEF7, KLF10, ELL2, RFX2,
NFKBIZ, TCIM, PCDHB4, SPIDR, PLEKHG1, BIRC3, CBLB, CRISPLD2, CDC42SE1, HBEGF, CYTH1, HSPA1A, ELL, CDH19, SIK1, EPAS1, CEBPD, ESYT2, SUSD6, PLEKHM1P1, MBNL2, ZFP36, SPRY1, MAP3K6, PABIR3,
STAT3, DEPP1, MARCHF3, RHD, PDE8A, SH3GL1P3, ZNF750, SLC43A3, HIVEP2, TEP1, RNFT1, DGKD, ZNF394, TP53TG5, IL18R1, SOX7, PDK4, HSPA1B, ADAMTS1, FLT1, MIDEAS, WHAMM, C17orf67, TAPBP, KLC1,
IRF1, CMB9-22P13.1, MCF2L, LATS2, MBTPS1, CLK1, SLC19A2, MAP3K3, CLEC1A, SLCO4A1, IPPK, PLPP3, TENT5A, LINC03042, BHLHE40, TNXB, CGAS, LONRF3, CA6, IZUMO1, XIRP1, SLFN11, FAM107A, IL6R, SPSB1,
FUT1, CHORDC1, CD55, IL32, FLCN, EMP1, GRAMD4P3, IL10, NFIL3, TACC1, RP11-147L13.7, AC004980.7, CPNE8, STEAP4, LYPD5, ACER2, PRXL2C, TNFAIP1, RP11-974F13.5, C2orf42, MRPL37P1, ANKRD37, NAMPT, TENT4A, S1PR1,
NSUN4, KLHL36, C2CD4B, ADGRG1, TRAF6, NFKB2, ICAM2, LCP2, RPS2P45, SLC39A14, UGCG, GIMAP5, IFIH1, ATP6V0A1, CH507-42P11.8, ZNF791, ETV6, COQ10B, ABCF3, FAM43A, C11orf96, CXCL2, C11orf91, SIK2, TNFRSF1A,
SERTAD1, BMAL1, IPMK, CCDC9, CPEB4, RASD1, IL15RA, HIVEP3, RFTN1, PCDHB16, DNAJB12, EGR2, GFOD1, SHROOM1, CHRDL2, DTX1, JAM3, IRF9, CEACAM19, TSHZ1, RAPGEF5, JOSD1, ZZEF1, CH25H, ZBTB43,
PDCL3P5, KLF6, NAP1L5, ICOSLG, NEDD9, BAG3, IHO1, RELA, CHST3, C2, IFNGR1, RBMS2, PPM1D, YY1AP1, PPP1R15A, IBA57, BTN2A3P, MKNK2, OTUD7A, DUSP1, MPP3, UBN1, GRK5, SLC9B1, HLA-E,
PCDHGA6, PUS1, PHLDB1, GRAMD4, ABHD2, CYP1B1, IL4R, PML, APOL2, GRB10, IFNAR1, SLC22A5, SAMD8, CCDC38, DNAJB4, TMEM165, MTMR12, TPO, SLC8B1, DNAJA4, SLC2A9, CCL2, RIPK3, NOD2, DAZAP2,
RELL1, H2BC21, NLRC5, GFPT2, ZBTB17, TAMALIN, TGFBR3, CHUK, NDEL1, BATF3, PTPRE, PTPDC1, POU6F1, CEBPB, AREG, IRF7, SFXN5, CDKL1, ATF3, MTMR10, NFKBIA, SH2B3, MS4A10, STARD8, JADE2,
RP11-159H10.4, SLC25A19, BCL2L13, ADRB1, MRPL55, CCR7, CREB5, BEST1, PTPRM, RP5-934G17.6, ADRB2, MTHFD2P1, PNRC1, TXNDC11, CHST5, TBC1D22A, ZGPAT, ZFYVE28, ZNF628, PIK3R3, CCT6B, FEM1C, ST3GAL1, DUSP8, PELI1

Transcription factor: FOSL2 (FOS like 2, AP-1 transcription factor subunit)
